Gene set: Blau Syndrome
Species: Homo sapiens
Database: Enrichr library Elsevier Pathway Collection
Set type: genes taking part in a curated pathway
Resource: http://www.transgene.ru/disease-pathways/

Genes (38):
- CARD6 (caspase recruitment domain family member 6)
- NFKBIA (NFKB inhibitor alpha)
- RAC1 (Rac family small GTPase 1)
- MAP3K7 (mitogen-activated protein kinase kinase kinase 7)
- IL1B (interleukin 1 beta)
- PSTPIP1 (proline-serine-threonine phosphatase interacting protein 1)
- RIPK2 (receptor interacting serine/threonine kinase 2)
- TICAM1 (TIR domain containing adaptor molecule 1)
- TAB2 (TGF-beta activated kinase 1 (MAP3K7) binding protein 2)
- CASP1 (caspase 1)
- IRAK1 (interleukin 1 receptor associated kinase 1)
- PDPK1 (3-phosphoinositide dependent protein kinase 1)
- NOD1 (nucleotide binding oligomerization domain containing 1)
- ERBIN (erbb2 interacting protein)
- TICAM2 (TIR domain containing adaptor molecule 2)
- PYCARD (PYD and CARD domain containing)
- CARD9 (caspase recruitment domain family member 9)
- NLRP1 (NLR family pyrin domain containing 1)
- CHUK (component of inhibitor of nuclear factor kappa B kinase complex)
- TLR2 (toll like receptor 2)
- TLR4 (toll like receptor 4)
- TRAF6 (TNF receptor associated factor 6)
- NOD2 (nucleotide binding oligomerization domain containing 2)
- MEFV (MEFV innate immunity regulator, pyrin)
- IKBKB (inhibitor of nuclear factor kappa B kinase subunit beta)
- IKBKG (inhibitor of nuclear factor kappa B kinase regulatory subunit gamma)
- TRIP6 (thyroid hormone receptor interactor 6)
- TAB1 (TGF-beta activated kinase 1 (MAP3K7) binding protein 1)
- PYDC1 (pyrin domain containing 1)
- MYD88 (MYD88 innate immune signal transduction adaptor)
- NLRP3 (NLR family pyrin domain containing 3)
- IRAK4 (interleukin 1 receptor associated kinase 4)
- AKT1 (AKT serine/threonine kinase 1)
- NLRC4 (NLR family CARD domain containing 4)
- TAB3 (TGF-beta activated kinase 1 (MAP3K7) binding protein 3)
- TIRAP (TIR domain containing adaptor protein)
- IKBKE (inhibitor of nuclear factor kappa B kinase subunit epsilon)
- SUGT1 (SGT1 assembly cochaperone of MIS12 kinetochore complex)
